Organism: Homo sapiens
Source: Enrichr library PFOCR Pathways 2023
Set type: genes read from a pathway figure of a published paper
Resource: https://pfocr.wikipathways.org/

Genes (16):
- CYP11A1 (cytochrome P450 family 11 subfamily A member 1)
- CYP11B1 (cytochrome P450 family 11 subfamily B member 1)
- CYP11B2 (cytochrome P450 family 11 subfamily B member 2)
- CYP17A1 (cytochrome P450 family 17 subfamily A member 1)
- CYP19A1 (cytochrome P450 family 19 subfamily A member 1)
- CYP21A1
- CYP21A2 (cytochrome P450 family 21 subfamily A member 2)
- HSD11B1 (hydroxysteroid 11-beta dehydrogenase 1)
- HSD11B2 (hydroxysteroid 11-beta dehydrogenase 2)
- HSD17B1 (hydroxysteroid 17-beta dehydrogenase 1)
- HSD17B3 (hydroxysteroid 17-beta dehydrogenase 3)
- HSD3B1 (hydroxy-delta-5-steroid dehydrogenase, 3 beta- and steroid delta-isomerase 1)
- HSD3B2 (hydroxy-delta-5-steroid dehydrogenase, 3 beta- and steroid delta-isomerase 2)
- HSD3B3
- HSD3B6
- SRD5A1 (steroid 5 alpha-reductase 1)

Gene set: PMC7915605 F6
Study: PMC7915605
